# posterior urethral valve

Organism: Homo sapiens
Source: GenCC gene-disease validity submissions

Genes (1):
- BNC2 (basonuclin zinc finger protein 2): supportive (autosomal recessive, Orphanet) PMID:31051115

Identifier: MONDO:0019640
